yfamily
Homo sapiens, Harmonizome dataset GeneRIF Biological Term Annotations

Set type: biological term
Association: gene-biological term associations from literature-supported statements describing functions of genes
Measurement: association by literature curation

Genes (7):
POLI REV1 POLK UBC RAD18 PCNA POLH
